Organism: Homo sapiens
Source: RegNetwork

Targets (1):
- EIF4E (eukaryotic translation initiation factor 4E)

Regulator: EMX2 (empty spiracles homeobox 2)
